# 6th branchial arch mesenchyme

Organism: Mus musculus
Source: Alliance of Genome Resources curated wild-type expression
Aspect: anatomical structure

Genes expressed here (5):
- Hand2 (heart and neural crest derivatives expressed 2): (TS17, RNA in situ) PMID:10625532
- Crabp1 (cellular retinoic acid binding protein I): (TS17, immunohistochemistry) PMID:1966832
- Tes (testin LIM domain protein): (TS17, RNA in situ) PMID:14516664
- Foxc1 (forkhead box C1): (TS17, knock-in reporter) PMID:10479458
- Myod1 (myogenic differentiation 1): (TS17, RNA in situ) PMID:15385444

Identifier: EMAPA:32765
Parent terms: part of branchial arch mesenchyme; part of 6th branchial arch
